Organism: Homo sapiens
Source: Probes & Drugs

Targets (6):
- CASP1 (caspase 1): biochemical pActivity 4.4
- FBXO3 (F-box protein 3): biochemical pActivity 4.75
- KDM4E (lysine demethylase 4E): biochemical pActivity 4.5
- LMNA (lamin A/C): biochemical pActivity 7.95
- SLC19A2 (solute carrier family 19 member 2): biochemical pActivity 5.12
- TGR: biochemical pActivity 4.35

Compound: AMPROLIUM
